Disease: Rapid-onset dystonia-parkinsonism
Species: Homo sapiens
Database: Orphanet rare diseases and associated genes
Description: Rapid-onset dystonia-parkinsonism (RDP) is a very rare movement disorder, characterized by the abrupt onset of parkinsonism and dystonia, often triggered by physical or psychological stress.
Identifier: ORPHA:71517
Parent terms: is a Rare genetic parkinsonian disorder; is a Persistent combined dystonia; is a Rare parkinsonian disorder

Associated genes (1):
- ATP1A3 (ATPase Na+/K+ transporting subunit alpha 3): disease-causing germline mutation(s)
